Organism: Homo sapiens
Source: ChEA3 tissue library, breast
Content: genes co-expressed with the factor in samples of this tissue

Co-expressed genes (300):
RP11-365D9.1, TBC1D22A, DNAJB3P, GLI2, ANKS6, RABL2B, KIAA1614, MAGEB5, RP11-118D22.3, KRTAP10-10, PHB1P2, ANKRD63, SOST, C1orf94, MIPEPP1, SPDYE19P, GGTLC5P, LHX6, CDK20, VAX2, RP11-434C1.5, RP11-615I2.3, AC009014.3, GOLGA2P1, RNF220,
CCDC149, FEM1AP4, ZP3, DKKL1, AC069154.4, POU2F1, PRAMEF26, NUTM1, RP11-544H14.1, MED15P6, NEK4P2, PRDX3P3, RP4-593A12.1, AC007136.1, IGHV2OR16-5, GAMTP2, MRPS33P3, KRT18P4, RFPL3, RP11-478B9.3, KRTAP9-3, AC090505.5, CEACAMP5, LLNLF-136C3.1, CTC-327F10.1,
CCNB1IP1P1, TMEM97P2, RP5-1059H15.1, MTND2P20, TAAR5, KCNK16, RP11-158L12.2, FAM220BP, MED15P7, ABC9-43961700F1.1, AKR1D1P1, OLIG3, EXOSC3P2, OR6C4, OR51I1, RP11-48O20.5, AKR1B1P6, HNRNPA1P40, OR5B3, OR52A1, GGTLC4P, RP11-575G13.3, TRIM56, RP11-88L20.1, KRTAP9-2,
AC007908.1, AC004987.10, RP11-359P18.5, RP4-614C10.1, RP11-12A20.4, RAET1M, MTCYBP10, GPHA2, AC073091.2, RP11-758H6.1, CTD-2343P13.1, HNRNPA1P69, FLYWCH1P1, CCL17, AC073150.6, RP11-21G20.4, TMEM273, MTHFD2P4, RP11-385M4.3, MYCLP2, RP11-295B17.6, RP11-505K9.3, ARL5AP2, CA15P1, RPS12P15,
RP11-638O6.1, FEM1AP2, RP11-278L15.4, AF121897.4, RP11-427E4.1, TECTB, GGT3P, C2CD4D, RP11-224O19.5, RP11-228G3.1, RNF113B, AL133247.3, RP11-278L15.3, RPL7P25, ELOCP32, IGHV3OR16-16, INKA2, OTOG, RP11-98P2.1, RP11-98L5.5, ZNF526, PLEKHD1, P2RX6, RP11-344L13.1, OR4R3P,
STRCP1, OR11J5P, ACCS, HOXB1, REXO1L3P, LINC02694, RP11-740D6.3, OR52B2, PHKBP1, SAMD4B, GSTA5, IGKV2OR2-1, QRSL1P2, RP4-810F7.1, RFPL3S, PRAMEF17, GLI1, CES4A, ELOCP30, AC005077.5, CCDC187, MTND4P21, ZNF16, RP11-366M4.18, UNC93B6,
ESCO1, TP53TG3GP, RCC2P7, ATOH1, AKR1B10P1, RP4-753D5.3, JADE2, MTND4P25, RP4-663N10.3, CTD-2315A10.2, SPATA31C2, RBFOX3, SACK1H, HYAL6P, RP4-609E1.2, OR1P1, RAB43, YRDCP2, CICP13, OR5AK3P, FEM1AP1, CTD-2336O2.2, RP11-986E7.2, OR51R1P, RP11-138A23.1,
KLF14, CTD-2008P7.7, CDIPTOSP, GGT8P, MROH3P, RP11-265D19.7, ATN1, LILRP1, RP11-249C24.12, CTC-209L16.1, CCNT2P1, SATL1, OR8B12, ROBO3, CFC1B, NUP210P1, BPIFA4P, KRTAP12-3, CCDC140, PRAMEF11, RAB9BP1, SRMP1, HMGB4, DCAF13P3, TRBV6-4,
PIP5K1P2, C9orf85, RP11-428F18.2, SH3GL2, RP11-813B8.2, AL360294.1, COL26A1, FGD1, MTND6P10, GPR61, ZFP41, KRTAP9-8, RP11-191L9.5, GUCY2GP, PRPH, STRC, MTND5P23, ARGFXP1, ZNF423, RNF138P2, PRRC2C, MEX3A, HCN4, OR10N1P, TCF7L1,
NME1P1, FBLIM1, RP11-12A20.13, KALRN, OR51E1, OR10AF1P, INPP4A, WDR91, NCOR2, RPL5P16, RP11-144A16.5, RCC2P5, SNX18P23, GRAMD4P1, CLEC16A, CCL24, CFL1P7, EIF2AP4, GPN2, TEX56P, SPATA22, LTB4R, CREBBP, PRDM15, COL27A1,
ANKRD11, RP11-507J18.1, ZNF790, PHB1P14, CEND1, C19orf84, PHACTR4, CDC20P1, RP3-455E7.1, RP11-974F13.5, MAST2, RP6-186E3.1, ITIH6, BNIP3P2, CPNE9, MTHFD1P1, SIGLEC11, ERC1, SMO, OR7E8P, AC009541.1, AF003529.2, FRG1HP, LRRC41, GPR3,
ZNF609, AC213203.1, ZNF587P1, DDX39BP2, KMT2B, LMBR1L, PKD1P6, CICP14, ZNF214, DENND2B, TTYH3, FSD1, MLXIP, ARHGEF11, BCLAF1P1, DDX51, AC074117.13, GOLGA8S, RP3-474G15.1, OR7E4P, RP11-272M24.2, HS6ST1, IGHVIII-67-4, ANKRD33, VN1R96P

Transcription factor: ZNF618 (zinc finger protein 618)
